hypersensitivity reaction type IV disease
Homo sapiens, DISEASES (Jensen lab), knowledge channel; confidence from 1 to 5

A hypersensitivity reaction disease that is characterized by a cell-mediated response to antigens, where Th1 helper T cells react with antigens on antigen-presenting cells and cause a delayed type immune response.

Identifier: DOID:2916
Parent terms: is a hypersensitivity reaction disease
Child terms with annotated genes: sarcoidosis (1); Schnitzler syndrome (2); autoimmune lymphoproliferative syndrome (9)

Genes annotated directly (2):
- SAA1 (serum amyloid A1): confidence 3, AmyCo
- SAA2 (serum amyloid A2): confidence 3, AmyCo

Genes annotated directly: confidence 5, MedlinePlus (9):
CASP10, CTLA4, FAS, FASLG, KRAS, MAGT1, NRAS, PIK3CD, STAT3

Further genes annotated to more specific terms (1):
- NOD2 (nucleotide binding oligomerization domain containing 2)
